# midbrain-hindbrain boundary morphogenesis

Organism: Homo sapiens
Source: Harmonizome dataset GO Biological Process Annotations 2025
Set type: biological process
Association: gene-biological process associations from curated gene annotations
Measurement: association by literature curation

The process in which the anatomical structure of the midbrain-hindbrain boundary is generated and organized. The midbrain-hindbrain domain of the embryonic brain is comprised of the mesencephalic vesicle and the first rhombencephalic vesicle at early somitogenesis stages. An organizing center at the boundary patterns the midbrain and hindbrain primordia of the neural plate. (Gene Ontology, GO_0021555)

Genes (1):
KDM2B

Link: http://amigo.geneontology.org/amigo/term/GO:0021555
